Organism: Homo sapiens
Source: Harmonizome dataset GeneRIF Biological Term Annotations
Set type: biological term
Association: gene-biological term associations from literature-supported statements describing functions of genes
Measurement: association by literature curation

Genes (12):
ADAR, APOE, APP, DCTN6, EPHA2, IRAK2, IRAK4, MYD88, NHEJ1, PLK1, POLE2, XRCC4

Set: lefthanded
